microRNA set: COMTD1
Species: Homo sapiens
Database: miEAA, miRTarBase mature

microRNAs (10):
hsa-miR-4252, hsa-miR-4438, hsa-miR-5089-5p, hsa-miR-619-5p, hsa-miR-6504-3p, hsa-miR-6506-5p, hsa-miR-6807-5p, hsa-miR-6849-3p, hsa-miR-6889-3p, hsa-miR-7151-3p
